DNAH2 (Homo sapiens): relations recorded in curated interaction databases

DNAH2 interacts with BAG2 (BioGRID) [PMID 33961781]; COPS5 (IntAct/BioGRID) [PMID 21145461]; ESR1 (IntAct/BioGRID) [PMID 21182205]; H2BC21 (IntAct/BioGRID) [PMID 30021884]; LINC01554 (BioGRID) [PMID 30809309]; LMBR1L (BioGRID) [PMID 31073040]; NR3C1 (BioGRID) [PMID 31182584]; PTPN14 (IntAct) [PMID 22898364]; RNF123 (BioGRID) [PMID 29676528]; VRK1 (BioGRID) [PMID 28927264].